# Childhood Angiosarcoma

Organism: Homo sapiens
Source: DisGeNET, all sources
Class: Neoplastic Process

Score 0.1 to 0.3 (1):
- MYC (MYC proto-oncogene, bHLH transcription factor)

Score below 0.1, mostly text-mined (100):
- TP53 (tumor protein p53)
- KIT (KIT proto-oncogene, receptor tyrosine kinase)
- VEGFA (vascular endothelial growth factor A)
- FLT4 (fms related receptor tyrosine kinase 4)
- CD274 (CD274 molecule)
- MDM2 (MDM2 proto-oncogene)
- PECAM1 (platelet and endothelial cell adhesion molecule 1)
- HIF1A (hypoxia inducible factor 1 subunit alpha)
- KDR (kinase insert domain receptor)
- KRAS (KRas proto-oncogene, GTPase)
- PTEN (phosphatase and tensin homolog)
- PTPRB (protein tyrosine phosphatase receptor type B)
- RET (ret proto-oncogene)
- SFRP2 (secreted frizzled related protein 2)
- TIE1 (tyrosine kinase with immunoglobulin like and EGF like domains 1)
- DLC1 (DLC1 Rho GTPase activating protein)
- MIR497 (microRNA 497)
- ADRB1 (adrenoceptor beta 1)
- ADRB2 (adrenoceptor beta 2)
- AKT1 (AKT serine/threonine kinase 1)
- ALK (ALK receptor tyrosine kinase)
- ANXA6 (annexin A6)
- BRAF (B-Raf proto-oncogene, serine/threonine kinase)
- BRCA2 (BRCA2 DNA repair associated)
- TNFRSF8 (TNF receptor superfamily member 8)
- CD34 (CD34 molecule)
- CDK6 (cyclin dependent kinase 6)
- CDKN2A (cyclin dependent kinase inhibitor 2A)
- CDKN2C (cyclin dependent kinase inhibitor 2C)
- CHGA (chromogranin A)
- COPA (coat protein complex I subunit alpha)
- CCN2 (cellular communication network factor 2)
- CTLA4 (cytotoxic T-lymphocyte associated protein 4)
- DCN (decorin)
- E2F3 (E2F transcription factor 3)
- EFNA3 (ephrin A3)
- ENG (endoglin)
- SLC29A1 (solute carrier family 29 member 1 (Augustine blood group))
- EPO (erythropoietin)
- ETS1 (ETS proto-oncogene 1, transcription factor)
- EWSR1 (EWS RNA binding protein 1)
- MTOR (mechanistic target of rapamycin kinase)
- HRAS (HRas proto-oncogene, GTPase)
- HSP90AA1 (heat shock protein 90 alpha family class A member 1)
- SMAD2 (SMAD family member 2)
- MFGE8 (milk fat globule EGF and factor V/VIII domain containing)
- MITF (melanocyte inducing transcription factor)
- NOS3 (nitric oxide synthase 3)
- SERPINE1 (serpin family E member 1)
- PDK1 (pyruvate dehydrogenase kinase 1)
- PIK3CA (phosphatidylinositol-4,5-bisphosphate 3-kinase catalytic subunit alpha)
- PIK3CB (phosphatidylinositol-4,5-bisphosphate 3-kinase catalytic subunit beta)
- PIK3CD (phosphatidylinositol-4,5-bisphosphate 3-kinase catalytic subunit delta)
- PIK3CG (phosphatidylinositol-4,5-bisphosphate 3-kinase catalytic subunit gamma)
- PLCG1 (phospholipase C gamma 1)
- PRKCI (protein kinase C iota)
- MAP2K7 (mitogen-activated protein kinase kinase 7)
- PROX1 (prospero homeobox 1)
- RAF1 (Raf-1 proto-oncogene, serine/threonine kinase)
- ROS1 (ROS proto-oncogene 1, receptor tyrosine kinase)
- RPS6 (ribosomal protein S6)
- S100A1 (S100 calcium binding protein A1)
- S100B (S100 calcium binding protein B)
- SLC1A2 (solute carrier family 1 member 2)
- SLC3A2 (solute carrier family 3 member 2)
- SOX10 (SRY-box transcription factor 10)
- SYP (synaptophysin)
- PRDX2 (peroxiredoxin 2)
- TFE3 (transcription factor binding to IGHM enhancer 3)
- TNFAIP3 (TNF alpha induced protein 3)
- TYMS (thymidylate synthetase)
- TYR (tyrosinase)
- VWF (von Willebrand factor)
- WNT1 (Wnt family member 1)
- XPC (XPC complex subunit, DNA damage recognition and repair factor)
- SLC7A5 (solute carrier family 7 member 5)
- ADAM19 (ADAM metallopeptidase domain 19)
- CD163 (CD163 molecule)
- EFS (embryonal Fyn-associated substrate)
- YAP1 (Yes1 associated transcriptional regulator)
- DRAP1 (DR1 associated protein 1)
- CIC (capicua transcriptional repressor)
- CAMTA1 (calmodulin binding transcription activator 1)
- NUP160 (nucleoporin 160)
- DICER1 (dicer 1, ribonuclease III)
- SIRT1 (sirtuin 1)
- SMUG1 (single-strand-selective monofunctional uracil-DNA glycosylase 1)
- WWTR1 (WW domain containing transcription regulator 1)
- LAT (linker for activation of T cells)
- SLC43A3 (solute carrier family 43 member 3)
- PRRX2 (paired related homeobox 2)
- SIRT7 (sirtuin 7)
- EMCN (endomucin)
- ERRFI1 (ERBB receptor feedback inhibitor 1)
- UBASH3B (ubiquitin associated and SH3 domain containing B)
- CEP85L (centrosomal protein 85L)
- MIR122 (microRNA 122)
- MIR210 (microRNA 210)
- MIR340 (microRNA 340)
- MIR342 (microRNA 342)

UMLS: C0279988
